HSD17B7
Homo sapiens, miEAA, miRTarBase mature

microRNAs (2):
hsa-miR-155-5p hsa-miR-335-5p
